Organism: Caenorhabditis elegans
Source: Alliance of Genome Resources disease annotations
Evidence codes: IEA electronic annotation

Associated genes (1):
- rbc-1 (RAVE complex protein Rav1 C-terminal domain-containing protein): implicated via orthology, IEA based on DMXL2 (Hsa)

Disease: autosomal dominant nonsyndromic deafness 71
An autosomal dominant nonsyndromic deafness that has material basis in heterozygous mutation in the DMXL2 gene on chromosome 15q21.
Identifier: DOID:0080267
Synonyms: autosomal dominant deafness 71; DFNA71; HEARING LOSS, AUTOSOMAL DOMINANT 71
Parent terms: is a autosomal dominant nonsyndromic deafness
